Root_nodule
Homo sapiens, Enrichr library Jensen TISSUES

Set type: genes or proteins expressed in a tissue or cell type
Resource: http://tissues.jensenlab.org/

Genes (131):
ACAN ADAM17 AFP ALB ALK ANTXR2 ARFGEF2 ARMC5 ATN1 B3GAT1 BGLAP BMP2 BMP7 CALB2 CALCA CALD1 CCND1 CD34 CD4 CD40LG CD44 CD5 CD68 CD79A CD8A
CDH1 CDKN2A CEACAM5 CHGA CLEC2A CR2 CRP CTNNB1 DDX53 DSPP EGFR ENO2 ERBB2 ERICD ESR1 EWSR1 F2 FAH FGF2 FLNA FOXO4 FUT4 GALNT3 GGN GGT1
GGT2P GLUL GNAS GPC3 GSTP1 HBA1 HLA-DRB1 HMGA2 HPGDS HRAS IBSP IGF1 IGF2 IL2 JAZF1 KCTD1 KIT KLK3 KRAS KRT19 KRT20 KRT5 KRT7 KRT8 LAPTM4A
LGALS3 LYZ MEN1 MLANA MME MMP2 MMP9 MYC NCAM1 NCOA4 NDUFB11 NEGR1 NF1 NIFK NIN NKX2-1 NLRX1 NRAS PAX8 PGR PGRMC1 PIP POMC PRTN3 PTCH1
PTH PTPRC RAD51 RET RUNX2 S100A9 SERPINA1 SERTAD3 SH2D3A SMUG1 SOX9 SP7 SPARC SPN SPP1 SRCIN1 SYMPK SYP TCF20 TG TGFB1 TIA1 TNF TNFRSF10A TNFRSF8
TP53 TPO TSC2 TSHR VEGFA WT1
